calcineurin-mediated signaling (GO:0097720)
Homo sapiens, miEAA, GO Annotations indirect mature

microRNAs (75):
hsa-miR-548z, hsa-miR-4755-5p, hsa-miR-4758-3p, hsa-miR-376a-3p, hsa-miR-519d-3p, hsa-miR-548as-3p, hsa-miR-5093, hsa-miR-4704-5p, hsa-miR-335-5p, hsa-miR-377-5p, hsa-miR-9-3p, hsa-miR-532-3p, hsa-miR-33a-3p, hsa-miR-5006-3p, hsa-miR-4714-3p, hsa-miR-6818-5p, hsa-miR-30a-5p, hsa-miR-6509-3p, hsa-miR-211-5p, hsa-miR-623, hsa-miR-17-5p, hsa-miR-1178-3p, hsa-miR-6086, hsa-miR-4707-5p, hsa-miR-548h-3p,
hsa-miR-6832-3p, hsa-miR-3189-5p, hsa-miR-30e-5p, hsa-miR-30c-5p, hsa-miR-5587-3p, hsa-miR-24-3p, hsa-miR-519e-5p, hsa-miR-515-5p, hsa-miR-5692a, hsa-miR-6851-3p, hsa-miR-93-5p, hsa-miR-34a-5p, hsa-miR-3185, hsa-miR-548ac, hsa-miR-655-5p, hsa-miR-3922-5p, hsa-miR-26b-5p, hsa-miR-548bb-3p, hsa-miR-5699-5p, hsa-miR-10b-5p, hsa-miR-629-3p, hsa-miR-6734-3p, hsa-miR-29a-5p, hsa-miR-548d-3p, hsa-miR-651-3p,
hsa-miR-340-5p, hsa-miR-3920, hsa-miR-6756-3p, hsa-miR-6769a-3p, hsa-miR-145-5p, hsa-miR-6758-3p, hsa-miR-183-5p, hsa-miR-369-3p, hsa-miR-20a-5p, hsa-miR-181a-2-3p, hsa-miR-20b-5p, hsa-miR-181a-5p, hsa-miR-18a-3p, hsa-miR-30d-5p, hsa-miR-578, hsa-miR-3163, hsa-miR-5189-3p, hsa-miR-656-3p, hsa-miR-106b-5p, hsa-miR-875-3p, hsa-miR-30b-5p, hsa-miR-3127-3p, hsa-miR-204-5p, hsa-miR-409-3p, hsa-miR-6763-3p
